microRNA set: GO0035023 regulation of rho protein signal transduction
Species: Mus musculus
Database: miEAA, miRWalk GO mature

microRNAs (20):
- mmu-let-7b-5p
- mmu-miR-124-3p
- mmu-miR-136-5p
- mmu-miR-149-5p
- mmu-miR-15a-5p
- mmu-miR-17-5p
- mmu-miR-181a-5p
- mmu-miR-190a-5p
- mmu-miR-24-3p
- mmu-miR-26a-5p
- mmu-miR-297a-5p
- mmu-miR-30e-5p
- mmu-miR-340-5p
- mmu-miR-34b-5p
- mmu-miR-362-5p
- mmu-miR-425-5p
- mmu-miR-541-5p
- mmu-miR-758-3p
- mmu-miR-7b-5p
- mmu-miR-9-5p
